Organism: Caenorhabditis elegans
Source: Alliance of Genome Resources disease annotations
Evidence codes: IEA electronic annotation

Associated genes (1):
- alh-7 (Succinate-semialdehyde dehydrogenase, mitochondrial): implicated via orthology, IEA based on ALDH5A1 (Hsa)

Disease: succinic semialdehyde dehydrogenase deficiency
A gamma-amino butyric acid metabolism disorder that is characterized by a deficiency of succinic semialdehyde dehydrogenase resulting in elevated levels of gamma-hydroxybutyric acid.
Identifier: DOID:0060175
Synonyms: 4-hydroxybutyric aciduria; 4-hydroxybutyricaciduria; GABA metabolic defect; gamma-hydroxybutyric acidemia; gamma-hydroxybutyric aciduria; SSADH
Parent terms: is a gamma-amino butyric acid metabolism disorder; is a Developmental Disabilities; is a amino acid metabolic disorder
